Organism: Homo sapiens
Source: SynGO

Annotated genes (2):
- GPC2 (glypican 2): PMID 31533037 (intacttissue, confocal, knockout, rnai)
- NLGN1 (neuroligin 1): PMID 10892652 (intacttissue, cultneuron, nonneuron, em, confocal, overexpression, antagonist)

Synaptic term: regulation of presynapse organization
GO term: GO:0099174
